# Smarca2 (SWI/SNF related BAF chromatin remodeling complex subunit ATPase 2)

Organism: Mus musculus
Source: TFLink, small-scale evidence

Targets (5):
- Calm1 (calmodulin 1): inferred by curator [TRRUST]; PMID 29087512, 23963727
- Ccna2 (cyclin A2): inferred by curator [TRRUST]; PMID 29087512, 15225547
- Cd44 (CD44 antigen): inferred by curator [TRRUST]; PMID 15867346, 29087512
- Cdh1 (cadherin 1): inferred by curator [TRRUST]; PMID 15867346, 29087512
- Tmem50a (transmembrane protein 50A): inferred by curator [TRRUST]; PMID 29087512, 24042015
